Organism: Homo sapiens
Source: Gene Ontology annotations
Aspect: molecular function
Evidence codes: IDA direct assay; IEA electronic annotation; TAS traceable author statement

Genes annotated directly (3):
- ACSL4 (acyl-CoA synthetase long chain family member 4): enables, TAS; IEA
- ACSL3 (acyl-CoA synthetase long chain family member 3): enables, TAS; IEA
- SLC27A4 (solute carrier family 27 member 4): enables, IDA PMID:25603556

GO term: palmitoyl-CoA ligase activity
Catalysis of the reaction: ATP + palmitic acid + CoA = AMP + diphosphate + palmitoyl-CoA.
Identifier: GO:0090433
Synonyms: palmitoyl-CoA synthetase activity
Parent terms: is a long-chain fatty acid-CoA ligase activity
